Organism: Homo sapiens
Source: Enrichr library Rare Diseases AutoRIF Gene Lists
Set type: genes associated with a disease
Resource: https://amp.pharm.mssm.edu/geneshot/

Genes (135):
ACE, AIDA, AIF1, ANG, APOE, APP, ASL, ATG5, ATG7, ATP13A2, BACE1, BAD, BAX, BCHE, BDNF, BECN1, C9orf72, CA1, CA2, CA3, CA4, CAD, CASP3, CAST, CBS,
CD4, CD68, CDK5, CFP, CHAT, CHIA, CHMP2B, CHRNA7, CIT, CLU, COIL, COMT, CYP2D6, DNAJC13, ECD, EIF4G1, FABP3, FAS, FBXO7, FUS, GABARAP, GAL, GAN, GAPDH, GBA1,
GFAP, GLA, GRN, GSK3B, HCRT, HDAC6, HMOX1, HP, HTT, ICOS, IL6, KIT, KLK6, KY, LAMP1, LAMP2, LBP, LRRK2, MAK, MAP2, MAPT, MARCO, MBP, MOK, MSC,
MTOR, MYC, NGF, NMS, NOS3, NPS, NR4A2, NUB1, NUCLEOLIN, PALM, PARK7, PDC, PINK1, PLA2G6, POLE, PRKN, PRNP, PSD, PSEN1, PSEN2, PTEN, RAB39B, RAB3A, REN, RHO,
RIDA, SCARB2, SLC18A2, SLC30A3, SLC6A3, SLC6A4, SNAP25, SNCA, SNCAIP, SNCB, SNCG, SOD1, SOD2, SQSTM1, STAM, STAR, STS, SUMO1, TARDBP, TERT, TG, THY1, TLE5, TLR2, TMEM106B,
TMEM230, TNF, TPPP, TRPM2, TTR, TYR, UCHL1, VCP, VIP, VPS35

Gene list: Lewy body dementia
